Organism: Homo sapiens
Source: Gene Ontology annotations
Aspect: biological process
Evidence codes: IEA electronic annotation

Genes annotated directly (1):
- ADRA2A (adrenoceptor alpha 2A): involved in, IEA

GO term: negative regulation of uterine smooth muscle contraction
Any process that decreases the frequency, rate or extent of uterine smooth muscle contraction.
Identifier: GO:0070473
Synonyms: down regulation of uterine smooth muscle contraction; down-regulation of uterine smooth muscle contraction; downregulation of uterine smooth muscle contraction; negative regulation of myometrial contraction; negative regulation of myometrial smooth muscle contraction; negative regulation of myometrium contraction
Parent terms: is a negative regulation of smooth muscle contraction; is a regulation of uterine smooth muscle contraction
Regulates: negatively regulates uterine smooth muscle contraction
